microRNA set: negative regulation of pancreatic stellate cell proliferation (GO:2000230)
Species: Mus musculus
Database: miEAA, GO Annotations indirect mature

microRNAs (3):
mmu-miR-146a-5p, mmu-miR-27a-3p, mmu-miR-27b-3p
